Organism: Homo sapiens
Source: DSigDB
Evidence: kinase inhibitor profiling, Roche panel

Targets (10):
- CDC7 (cell division cycle 7): Ki 1.0 nM
- CDK5 (cyclin dependent kinase 5): Ki 1.25893 nM
- CDK9 (cyclin dependent kinase 9): Ki 5.01187 nM
- CLK4 (CDC like kinase 4): Ki 6.30957 nM
- FLT3 (fms related receptor tyrosine kinase 3): Ki 0.794328 nM
- PKN2 (protein kinase N2): Ki 2.51189 nM
- PRKACA (protein kinase cAMP-activated catalytic subunit alpha): Ki 3.98107 nM
- PRKX (protein kinase cAMP-dependent X-linked catalytic subunit): Ki 1.99526 nM
- ROCK1 (Rho associated coiled-coil containing protein kinase 1): Ki 2.51189 nM
- ROCK2 (Rho associated coiled-coil containing protein kinase 2): Ki 3.98107 nM

Compound: Kinome_192
